# TYRPHOSTIN AG 835

Organism: Homo sapiens
Source: DGIdb

Targets (11):
- CYP1A2 (cytochrome P450 family 1 subfamily A member 2): DTC
- KDM4E (lysine demethylase 4E): DTC
- CBX1 (chromobox 1): DTC
- MAPK1 (mitogen-activated protein kinase 1): DTC
- HSD17B10 (hydroxysteroid 17-beta dehydrogenase 10): DTC
- EHMT2 (euchromatic histone lysine methyltransferase 2): DTC
- HIF1A (hypoxia inducible factor 1 subunit alpha): DTC
- CYP3A4 (cytochrome P450 family 3 subfamily A member 4): DTC
- POLH (DNA polymerase eta): DTC
- ALOX15 (arachidonate 15-lipoxygenase): DTC
- ALOX12 (arachidonate 12-lipoxygenase, 12S type): DTC
